# PMC10148153-mmc1.xlsx-BT474 Trap Vs Wt UP BioRep 3-Unnamed 22

Organism: Homo sapiens
Source: Enrichr library Rummagene signatures
Set type: gene sets mined from supplementary tables of open-access papers
Resource: https://rummagene.com/

Labelled up (188):
ABCC1, ABCC3, ACAP2, ACO2, ADNP2, AGAP3, AGR2, ALG3, ANK3, ANXA5, APOOL, ARFRP1, ARHGAP12, ARHGAP27, ARHGEF12, ARHGEF5, ARL8B, ATF7IP, ATP2A1, BCAR3, BMI1, BRCC3, CASK, CASP14, CBR3,
CCDC9, CCNT2, CD99, CDH1, CDK16, CDK2AP2, CDYL, CLN6, COBLL1, COG7, COMMD3-BMI1, COPS3, COX7A2, COX7A2P2, COXFA4, CPD, CPSF4, CTNNA1, CTNNA2, CTNND1, CWC15, DHX34, DHX37, DLG1, DSC2,
EIF4EBP2, EPB41L4A, EPB41L4B, EPHA1, ERBB2, ERLIN2, ERP44, EXOC2, EXOSC3, FBXL18, FBXL20, FBXO7, FLOT1, FNBP1, FRYL, GAB1, GAB2, GAB4, GOT2, GRB10, GRB2, HBB, HBD, HBS1L, HEATR3,
HELZ2, HNRNPUL1, IBTK, JPH1, JUP, KRT6A, KRT6B, KRT6C, KRT72, LIMS1, LRRC1, LSS, LYPLAL1, MACC1, MACROD1, MAD2L1, MAP4, MYL6, MYO6, NAA15, NARS1, NDUFS3, NGDN, NGLY1, NIT1,
NLN, NOB1, NOL6, NRK, NTPCR, NUDT16, NUMB, NUP210, OCLN, OGT, ORC3, OSBPL9, OTUD4, PBLD, PHF2, PHKA1, PIK3CB, PIK3R2, PIK3R3, PIP5K1A, PLEKHF2, POLD4, POLDIP2, POR, PPP1CC,
PPP2R5C, PRR15L, PTK6, PTPRD, RALGAPB, RASA2, RBM15B, RBM4B, RMI2, RNF14, RNF213, RNF40, RPS27L, RRP8, S100A6, SACK1B, SCRIB, SH3D19, SHB, SHC1, SHISA2, SLC12A2, SLC12A7, SLC25A22, SLC30A7,
SLC30A9, SLC38A1, SLC3A2, SLC43A2, SLC4A1AP, SLC9A2, SLITRK6, SNAP23, SNX17, SPG7, SQLE, STIM2, SYT7, TACO1, TBCD, TDRD3, TFRC, TMEM132A, TMEM59, TMOD1, TNRC18, TOE1, TSLIG3A, UBXN6, USP11,
VAV2, VBP1, VIM, VPS4A, WDR1, XPO7, YIF1A, ZDHHC5, ZKSCAN3, ZKSCAN4, ZNF354A, ZNF420, ZNF768

Study: PMC10148153
